MP_DECREASED_URINE_POTASSIUM_LEVEL
Mus musculus, MSigDB 2026.2.Mm, Mammalian Phenotype Ontology

less than the normal amount of potassium in the urine

Exact source: MP:0005618

Members (18):
- Guca2b (guanylate cyclase activator 2b)
- Wnk4 (WNK lysine deficient protein kinase 4)
- Grn (granulin)
- Agtr1a (angiotensin II receptor, type 1a)
- Akr1b1 (aldo-keto reductase family 1 member B)
- Vav3 (vav guanine nucleotide exchange factor 3)
- Slc4a11 (solute carrier family 4, sodium bicarbonate transporter-like, member 11)
- Scnn1g (sodium channel, nonvoltage-gated 1 gamma)
- Agt (angiotensinogen)
- Upk2 (uroplakin 2)
- Col4a4 (collagen, type IV, alpha 4)
- Hsd11b2 (hydroxysteroid 11-beta dehydrogenase 2)
- Cln3 (CLN3 lysosomal/endosomal transmembrane protein, battenin)
- Adamts1 (ADAM metallopeptidase with thrombospondin type 1 motif 1)
- Klhl3 (kelch-like 3)
- Adcy6 (adenylate cyclase 6)
- Sctr (secretin receptor)
- Cyp4a10 (cytochrome P450, family 4, subfamily a, polypeptide 10)
